nuclear polyadenylation-dependent rRNA catabolic process (GO:0071035)
Mus musculus, miEAA, GO Annotations indirect mature

microRNAs (8):
- mmu-miR-204-5p
- mmu-miR-211-5p
- mmu-miR-3097-3p
- mmu-miR-343
- mmu-miR-3473d
- mmu-miR-509-5p
- mmu-miR-674-5p
- mmu-miR-717
